Organism: Mus musculus
Source: MSigDB 2026.2.Mm, GO cellular component

Members (5):
Col11a1 Col11a2 Col2a1 Col5a1 Col5a2

Gene list: GOCC_COLLAGEN_TYPE_XI_TRIMER
collagen type XI trimer
Exact source: GO:0005592
